Organism: Homo sapiens
Source: Probes & Drugs

Targets (4):
- CYP11B1 (cytochrome P450 family 11 subfamily B member 1): cellular pActivity 6.31
- CYP11B2 (cytochrome P450 family 11 subfamily B member 2): cellular pActivity 6.48
- CYP17A1 (cytochrome P450 family 17 subfamily A member 1): biochemical pActivity 4.39
- CYP19A1 (cytochrome P450 family 19 subfamily A member 1): biochemical pActivity 6.06

Compound: PD178990
